miR-142-3p
Homo sapiens, LncTarD

Negatively regulated targets (1):
- MALAT1 (metastasis associated lung adenocarcinoma transcript 1): Non-small cell lung cancer, sponge, tumorigenesis(+);cell proliferation(+);cell migration(+);apoptosis process(-); PMID 30970294
